Rxra (retinoid X receptor alpha) (part 5 of 5)
Mus musculus, TFLink, small- and large-scale evidence

Targets, continued:
Zfp827, Cenpa, Rad51ap1, Ppil4, Dis3l, Pde6a, Ss18l1, Saxo6, Klhl26, Sult2a4, Usp10, Zfp354c, Muc1, Lbx1, Herc4, Rnf182, Lrrc51, Ptrh1, Naa40, Cryzl2, Reps1, Cd151, A930033H14Rik, Sanbr, Shpk,
Ptgds, Gmeb1, Ssu2, Or2f1b, Plbd1, Mansc1, Mgat4b, Serpina11, Nopchap1, Syt17, Crip3, E130116L18Rik, Slc25a38, Rpl13a, Entpd5, Dhdds, Pou5f1, Eif3j2, Kctd19, Apbb3, Atg10, 4930595D18Rik, Pla2g5, Kiaa0895, Syt15,
Tcea2, Phldb3, Hspg2, Krt72, Gm17349, Pcyox1l, Card19, Fbxw4, Zfp106, Ndufaf1, Cep164, Acp2, Slc9c1, Fbxw14, Scpep1, Pabir2, Rundc3b, Gm20517, Col5a1, Cetn2, Pgap6, Cdkl3, Ggt6, Adat1, Cdc37,
Med17, Rab21, Polr3g, Zbtb41, Actr5, Nfib, Gm28308, Sgms2, Zfp810, Dner, Abhd3, Rnf181, Zkscan14, Rbsn, Ttc22, Sigirr, Tmem123, Ncapg, Col2a1, Aloxe3, Gm37988, Traj32, Lrrc37, Stau1, Sh3bp4,
Gps1, Sirt3, Col6a4, Trim7, Krtap9-20, Gnaz, Prdm6, Pirt, Mettl14, Cpa2, Kdm1b, Smim23, Tvp23b, Tanc2, Pgap1, Tpo, Creld1, Pltp, St6gal1, Zic1, Myrip, Necap1, Miga1, Hmg20b, Synj2bp,
Reck, 1700025C18Rik, Tagln, Macroh2a1, Adam28, Dhx36, Ms4a7, Srrm3, Tmx1, Pcdhgb1, Mzt1, Thnsl1, Or2y15, Hirip3, Bcas3, Pef1, Iqsec2, Sema3a, Metap1, Pcx, Foxp3, Oscp1, Eps8, Phlda1, Mms19,
Sycp1, Calcoco2, Cd74, Ces2g, Wnt5a, Amigo1, Duxf3, Zfp710, Cldn1, Efnb1, Senp3, Myorg, Or6c75, Acot8, Mllt1, Lrch3, Gm21992, Usp54, Snrpn, Tlcd4, Mgat1, Serpina3g, Armc10, Kl, Tmem62,
4930408O17Rik, Sh2d1a, Septin8, Tlcd1, Yipf6, Msh4, Cd47, Cxcl13, Adig, Ube2h, Cry2, Irf5, Hspbap1, Nkx2-2, Macf1, Mtap, Atp11b, Gm10801, Ccdc50, Trdv2-2, Fibin, Slc27a2, Cbfb, Zswim5, Trpc4ap,
Krtap10-25, Ushbp1, Uxs1, Kidins220, Stard5, Tsacc, Coro2b, Or10k2, Trav15-1-dv6-1, Rprd2, Tlr7, Mtnd5, Ado, Safb2, Zc3h3, Tmem106c, Atf4, Lhfpl6, Heca, Sh3bp5, Qrfprl, Vmp1, Ptprz1, Zfp276, Fcrl6,
Kdm4b, Ndufb9, Ttpa, Mbtps1, Bgn, Rbpj, Vps13d, Krt87, Chdh, Tbc1d1, Ergic1, Ppa2, Pdf, B3galt1, Creg1, Cntnap3, Bdkrb1, Procr, Ldlr, Rgs19, Dync2i1, Gdf2, Pdk3, Rnf144b, Rpl28,
Gata3, Mindy1, Poc1b, Traj40, Tnfaip6, Cdiptos, Mosmo, Trim30b, Timp1, Il3ra, Rgl1, Zfp804a, Ggta1, Nat8f1, Actc1, Gpr156, Crabp1, Ugt8a, Lactb, Zfp936, Fam171a1, Sdc2, Gypc, Lpcat2, Tmem138,
Zfp777, Fubp3, Gm5617, C5ar2, Spata22, Atf2, Gpcpd1, Tfb2m, Ceacam20, Tatdn2, Fgfr1op2, Mppe1, Serpinb1a, Ifi27l2b, Selenow, Epha10, Foxd4, Ube2d1, Map4k1, Klkb1, Mrpl15, A730015C16Rik, Tm2d1, Prss46, Klhl8,
Nptx2, Mnx1, Fa2h, Plxdc1, Ppp1cc, Chsy1, Plpp3, Atl1, Tnks, Nbr1, Ppp1r3f, Slc39a1, Arl8a, Hnrnpa3, Acy3, Sec22b, Zbtb1, Tut7, Rfx5, Nvl, Cnih4, Rassf8, Pon3, Gtf2h3, Fimp1,
Selenoh, Dhdh, Evc2, Spta1, Ptprk, Muc5b, Pacsin3, Fbxo28, Dnajc16, Fbxl22, Fga, Prb1a, Tmem35b, Irak3, Cfap20dc, Nme9, Ascl2, Cpm, Ecel1, Tas2r41, Eif2s2, Zfp64, Slc2a3, Otos, Uso1,
Mtfp1, Aoc3, Shisa2, Bod1l, 2900026A02Rik, Picalm, Qprt, Brf1, Trim50, Slc45a1, Krtcap3, Vash1, Smc4, Opalin, U90926, Rcan3, Rpf2, Or2ag18, Chchd3, Cbr3, Brd1, Cndp2, Ngdn, Mgrn1, Tfr2,
Gabrq, Col9a3, Tbx21, Cstb, Ugt1a6a, Serinc3, Megf9, Cacng7, Iffo2, Dpysl5, Ms4a4a, Dusp4, Prim1, Zfp444, Mgat5b, Ublcp1, Ubap2l, Cfap57, Mdga2, Rgs1, Krabd3, Ifnar1, Gm8113, Chic1, Lypd2,
Kcne1, St18, Cand1, Ppp2r2d, Gatd3a, Steap2, Arid4a, Myo3a, Zp1, Ipo4, Fut2b, Kyat3, Grb2, Rab32, Lrrk2, Cd200r1, Tbc1d24, Il7r, Invs, Tspan3, Cenph, Kcnt2, Pstpip1, Sars2, Ubxn2b,
Gm42906, Lsm5, Elovl1, Adora3, Cacna1c, Bag6, Socs5, Ip6k3, Tbc1d23, Golga7b, Grin1, Ank, Krt75, Col25a1, Mtmr2, Atxn7l1, Zfp551, Sh3bgrl2, Cry1, Snca, Atic, Gm10961, Lsm14a, Slc38a6, Evc,
Cyp2j11, Zfp764, Pmel, Arhgap18, Tox2, Cpt2, Cct8, Fsd1, Rhoh, Cxcr2, Pcdh12, Ankrd6, Wdr44, Hsph1, Trap1, Myadml2, Tmem184c, Armc9, Patl2, Mix23, Pcnt, Cryzl1, Map7d1, Lnx1, Ctns,
Tlr6, Bmp5, Raet1d, Arhgap44, Sox11, H1f4, Krt36, Trim32, Phc2, Tpst1, Ccr1l1, Abtb2, Tsc22d4, Dnttip2, Slc35f3, Zdhhc17, Rnmt, Slco1a7, Snx29, Cdk9, Rrbp1, Psd4, Crtap, Sub1, Arl15,
Tprkb, Mrpl14, Ppip5k2, Dhfr, Or4c106, Rcor3, Ada, Pitx2, Tmem203, Sh3rf3, Slc35b4, Timm9, Llgl1, Gm20671, Ugt2b1, Morn2, Ttc41, Aoc1l3, Pde8b, Tmem102, Lyzl6, Cep112, Slc37a3, Mknk2, Rnpc3,
Lipe, Jazf1, Hnrnpul2, Zfp658, Ccdc6, Ca5b, Riok2, Prkcb, Zfp280d, Or8g23, Fam220a, Mrps16, Haghl, Rpl36a-ps1, Olfm1, Caly, Mrpl19, Otop3, BC016579, Gm21983, Cdk5r2, Nmnat2, Sf3b2, Kat2a, Rdh8,
Naprt, Hs3st6, Spast, Gal3st4, Zfp938, Icos, Ifi203, Thbs3, Tssk1b, Cask, Tgfbr2, Cxcl17, Irak1, Ggnbp1, Shisa8, Cd300ld3, Soat2, Gm3336, Or11g25, Macrod2, Tom1l2, Ppp1r35, Sstr5, Sar1b, Acr,
Prorp, Dglucy, Slc52a3, Eif2ak2, Defb48, Vsig10, Ccdc157, Rnls, Dhps, Klhl7, Tent5c, Vhl, Kremen2, Rnpep, Ttc21b, Fgfr3, Prex1, Syce3, Tvp23a, Tmem182, Fahd1, Tssk3, 1810010H24Rik, Cirsr, Mapkapk5,
Ppp1r3e, Gsta4, Iah1, Arpc1b, Foxm1, Mlf1, Tas2r13, Phf14, Mybl2, Ndufaf8, BC048679, Bms1, Sema7a, Ntn5, Capza3, Pex10, Tlnrd1, Nfam1, Hoxd4, Drg1, Tmem139, Arl10, Fbxl2, A1cf, Penk,
Map3k1, Tmem164, Fzd5, Mok, Ugt3a1, Zfp213, Msantd2, Ccdc91, Chd3, Mark2, Clasrp, Acyp1, Stimate, Or5w1b, Pafah1b1, Slc2a10, Taar7f, Jmjd4, Cd86, H2-T22, Filip1l, Preb, Wap, Galnt4, Syn2,
Orc5, Ttc3, Ndufaf3, Nfs1, Gpbp1, Bcl2l14, Mrpl22, Xcl1, Ces2e, Nxt1, Ccdc13, Chn1, Egln1, Rbp1, Sh3glb2, Rbms2, Asap2, Emc10, Zfp101, Get1, Snapc2, Pilra, Snx4, Amn1, Or5ac25,
Malt1, Kras, Fgfbp3, Usp15, Gm20604, Zfp512b, 4921517D22Rik, BC048507, Ascc1, Pdha1, Hipk2, Gripap1, Lnx2, Togaram1, Lrriq3, Arhgef1, Pet117, Rbp7, Utp25, Rab17, H2bc21, Hps5, Mtnd2, Gm17428, 1810062G17Rik,
Lamb2, Ggact, Zfp281, Gatc, Scamp5, Zmym2, Dll1, Ranbp10, Lect2, Trp73, Elmod1, Ear6, Shcbp1l, Pikfyve, Sdhc, Vps13b, Fabp3, Slc22a21, Mrrf, Tyrobp, Fam50b, Mrps5, Nup50l, Pir, 2410137M14Rik,
Per3, Trpv2, Clk3, Cactin, Rheb, Gpha2, Gdpd3, Spats2, Cfhr4, Il25, Parn, Sp5, Gne, Fzd8, Siglec1, Ttc13, Nfic, Ccdc77, Ptchd3, Abcb1b, Zfp691, Scap, Gpr107, Meox1, Dpf2,
Xkr9, Slc1a1, Acvr1b, Degs1, Zdhhc4, Fcmr, Stk3, Bysl, Naa25, H2ac25, Zfp825, Tsga10ip, Ccdc174, Rbm42, Fam204a, Slc18a1, Cd52, Eif4g3, Htr1a, Zyg11a, Utp15, Or2a57, Gipc1, Mmp23, Gramd1a,
Slc39a2, Ephx3, Gm49948, Snx19, Phf11, Or5p76, Mmp11, Brcc3, Btla, Abca2, Zmat2, Igfbp6, Ldlrad2, Glrx3, Ankhd1, Mark1, Med21, Sis, Gpr155, Hdc, Ckm, Tceal1, Rgs12, Ndnf, Aadacl4,
Ankib1, Tnfaip8, Kctd12, Tnfrsf19, Sfi1, Marveld3, Hspa2, Pip4p1, Dnajb9, Il2rb, Las1l, Eif2s3y, Lypd3, Rab4a, Gm21981, Cfap298, Pcgf2, Rab4b, Mkrn2, Ajap1, Phlda3, Pard6g, Erp29, Pierce2, Uba52,
Ttc19, Gltp, Ctso, Ydjc, Porcn, Or11g27, Aamp, Mfap4, Klhl10, Clic1, Arhgef16, Clec18a, Erg, Wipf3, Smc3, Mapk13, Asb15, Brms1l, Lrp2bp, Pknox2, Josd1, Slc25a33, Brsk1, Mks1, Sprr2h,
Pctp, Sectm1a, Wdtc1, Tmc4, Alms1, Kmt2a, Mia3, Svip, Gm973, 4930555F03Rik, Tnfrsf14, Cyp17a1, Grm3, Rtkn, Zfp975, G6pc1, Pilrb2, Kmt5a, Fkbp10, Or1ad1, Sdf2l1, Etnk1, Plagl1, Atrx, Cldn20,
Cbr4, Acot1, Tfdp2, Selenot, Hdac1, Cnbp, Nup93, Snx22, Hhatl, Rc3h1, Gpr62, Fam20a, Zfp935, Thap7, Krtap6-3, Fam184b, Ppp4c, Ar, Pbx2, Lgmn, Bnip1, Cnih2, Snrpb, Palld, Dele1,
Vwa1, Apobec2, Phlda2, Klhdc9, Pkp1, Tshz2, Ppp1r14d, Xtbd1, Lrrc17, Sohlh2, Rchy1, Adm2, Pak3, Tlcd2, Gbp5, Rbm38, Fscn3, Kank4, Ctps1, Mecr, Acacb, Rnf224, Cysltr2, Rrm2b, Basp1,
Itsn1, Mertk, Scn3a, Dstn, Dlg5, Pappa, Il2rg, Gm10384, Slc1a2, Psph, Scamp3, A230052G05Rik, Bet1, Adam8, Bmf, Dnah17, Tcf3, Sfmbt1, Acte1, Kmt2d, Arid5a, Nacc1, Slc9d1, Gm12253, Gpr158,
Cox5b-ps, Acer2, Or55b3, Dppa4, Zfp266, Sostdc1, Hlf, Mybpc1, Arg1, Marchf4, Unkl, Mnd1, Prss16, Galnt16, Rmp64, Tomm34, Ptprr, Xpr1, Tmem165, Mbd5, Vapb, Cnn1, Ly6m, Prps1l3, Slc26a7,
Zc3h6, Rnh1, Saxo2, Zc3h18, Cdkl4, Tmsb15b1, Tram2, Vstm4, Fam111a, Wdr74, Gbx1, Akr1a1, Appl2, Hecw2, Sult1d1, Gm9, Prr14l, Izumo1r, Mrpl17, Uprt, Sele, Srsf7, Ndufb4, Plxnb2, Chordc1,
Bsn, Csn1s2b, Serpina1c, Tchh, Kcnab1, Isg20, Fam186a, Tmem64, Suclg1, Gjc1, St6galnac2, Cercam, Patz1, Ccdc124, Hip1, Macroh2a2, Spata6, Grm8, Slc35d1, Ints6, Thoc2, Fh1, Ankrd24, Uhrf1, Phactr1,
Ppargc1a, Ripply1, Slc20a1, Gzf1, Ube2i, Hsd17b12, Rimkla, Gabrr3, Klhl6, Zfp869, Slc10a4, Sh3bp5l, B4galt7, Hs1bp3, Corin, Arpc3, Cep135, Krtap4-25, Poc1a, Ninj2, Coq2, Cdc50a, Cav2, Fzd10, Pcgf6,
Spata31d1d, Evi2a, Slc29a1, Bhlhe22, Nkain2, Spata2l, Zcchc8, Git2, Eif2b5, Camk2n1, Adh5, Prune2, Slc6a8, Bnipl, Tsen15, Rufy1, Arf1, Cenpk, Armc1, Fbln7, Smim26, Tecr, Dmrtc1b, Slc9a6, Pim3,
Nkap, Hsd17b3, Emg1, Krt80, Drc11l, Plekhh3, Agbl3, Col26a1, Otof, Megf6, Golgb1, Crygf, Gfy, Exoc6, Negr1, Gm28230, Tm7sf2, Cfap100, Gm20537, Pkd1l1, Tma16, Asgr1, Lbr, Dpyd, St3gal3,
Hacd1, Tmem106b, Dlgap1, Mgst1, Ino80, Ric1, Hnrnpab, Ms4a20, Zfand1, Icam4, Cnga3, Gm9758, Shkbp1, Ubtd2, Zfpm1, Syce1l, Jph1, Tnrc6b, Spata20, Prepl, Eras, Fam120b, Bahd1, Alg5, Cpvl,
Etv4, Zfp426, Clcnkb, Fer1l4, Cd248, Pnma1, Zfp960, Pcp4, Cyp3a13, Snph, Upf3a, Cacna1b, Cldn9, Cyp3a11, Rnf208, Ubiad1, Vmn1r21, Akip1, Igll1, Eif2ak3, Atp2a1, Ell3, Gli3, Zfp932, Ythdf2,
Igf2bp1, Nfil3, Lrrc28, Timp4, Acnat2, Kcnj9, Ihh, Scrt2, Ins2, Ccdc187, Nyap1, Skic2, Arv1, Myh11, Edrf1, Dnai4, Ptgr3, Herc2, Tectb, Acnat1, Rsl1d1, Lyve1, Hoxb3, Ky, Padi1,
Hoxd12, Ppp2ca, H2ac20, Zbtb7c, Ubn1, Spef1, Cd33, Sirt4, Meis3, Atp6v0e2, Ddx19a, Spata2, Cd1d2, Hbb-bh1, Pbk, Nlrp3, Atrn, Krtap1-5, Rps19, Ttc29, Neurog1, Prkacb, Inpp5d, Rps12, Mapkap1,
Sparcl1, Hdhd2, Garin1b, Myl1, Usp27x, Nsun3, Ube2r2, Ppp2r5e, Tlk1, Tifab, Rnf185, Pnck, Arhgap30, Smpd5, Prpf6, Grm1, Peds1, Xrcc5, Pter, Dbndd2, Dalrd3, Mdfic, Rgs3, Ddx10, Ubr5,
Xpo7, Vamp8, Slco1a5, Gm4779, Cacnb4, Krt90, Csde1, Fgf13, Mustn1, Spocd1, B430305J03Rik, Aldh2, Vangl2, Socs2, Pax8, Rps24, Oaz2, Arid4b, Snrnp35, Ogt, Slc25a18, Mgat4f, Pla2g2d, Dsc3, Pamr1,
Sarnp, Atrnl1, Usp42, Rrp1, Pemt, Ndufc1, Mettl28, Or4c100, Agfg2, Oga, Plk2, Kcnh6, Bcl10, Aldoc, Slc41a2, Atp5f1d, Krt81, Eya1, Shbg, Rpl37, Csnk1a1, Ttll8, Cic, H2ac22, Rps6kl1,
Sln, Zfp24, Vcf1, Cdk15, Ccdc136, Eppin, BC035044, Selp, Esco1, Ubald1, Tle5, Vipr1, Glipr1, Commd1, Stambp, Cyp4b1, Wnt8a, Btk, Tas1r1, Ciao2a, Phc3, Chmp6, Pacrgl, Rab13, Bcl7c,
Tmem247, Dnm3, Mobp, Fastkd2, Rtn4rl2, Cryz, Tmem97, Atp5po, Rpe65, Tgfa, Ccr7, Ctsa, Tnpo1, Ap1g1, Tgfbrap1, Egr4, Kcng4, Dusp12, Gm14399, Ccdc8, Mylk3, Ppp2r5d, Akt1s1, Fgf15, Myo10,
Lima1, Cldn13, Tesk1, Fscn1, Lipt2, Cyp4f18, Fam107a, C2cd4c, 4930583I09Rik, Atp1b3, Hk2, Polr3e, Dyrk1b, Tubgcp2, Garre1, Cnot11, Klhdc7b, Cherp, Fdx2, Clca3a1, Atp7a, Cmss1, Mrtfa, Abcb1a, Mucl2,
Grk4, Ccnjl, Defb21, Hspb2, Madd, Ap2s1, Zmym1, Nphs1, Capn12, Gramd2b, Btbd1, Gprasp2, Ppfia4, Mrps10, Rfx3, Ccin, Slc22a1, Calca, Fam120c, Dpysl3, Sbspon, Naa16, Vtcn1, Hnrnph3, Psmc2,
Fam149a, Atpaf1, AU040320, Rnf225, Vps51, Clec14a, Rad54l, Nek1, Zfp536, Mog, Nptx1, Plcg2, Ndc80, Ankrd37, Ccni, Scamp1, Hoxc4, Gm43720, Polr3d, Lgsn, Prom2, Hspa5, Pabir1, Cebpg, Itih2,
Smpdl3a, Or4k35, Tcte2, Fndc3b, Gabarapl2, Ifi44, Tmem216, Fem1c, Eed, Dtnb, Rnf13, Mnat1, Ttc21a, Kif18b, Tmem217, Arhgap11a, Maob, Or2t45, Ndufb7, Fbxo25, Rsph1, Elk1, Col5a2, Thbs1, Lpl,
Actn1, Hoxa11, Amhr2, Rab9, Osbpl11, D17H6S53E, Vkorc1, Btc, Ca8, Glis2, Tmed3, Crip2, Decr2, Zc4h2, Bmpr1a, Klk1, Coq4, Adgrl1, Osmr, Fbxl5, Fgf6, Kif1c, Cdhr5, Adamts5, Klf15,
Samd7, Sap30, Ap2a2, Ywhaz, Txlng, L3mbtl3, Zfp804b, Cep104, Snip1, Csrp2, P2ry2, Golt1a, Brdt, Podn, Sfrp2, Ulk3, Isyna1, Cabp1, Zfp560, Tacc2, Rpgr, Glipr1l2, Pdgfrl, Mst1r, Bpifa3,
Tenm3, Enho, Tbca, Traj30, Or11m3, Or2w3, Cyp4a12b, Cobl, Pfn2, Ildr2, AY761185, Or4k2, Pcdh11x, Tbkbp1, Lrrc56, Smim19, Rtl4, Gm10941, Gas2, Gm28036, Rps10, Tyw5, Edf1, Ppp1r14b, Asf1a,
Syp, Tmem54, Degs1l, Pla2r1, Spats1, Vash2, Mkln1, Arhgap6, Mid2, Dst, Dpm3, H2bc22, Zfp787, Cpsf2, Fam199x, Marchf5, Ms4a6d, Stk10, St7, Mbnl1, Rnf145, Noa1, Riok1, Dag1, Tmem243,
Vac14, Myh6, Zscan10, Nkiras2, Camk2b, Ghrh, Lyrm7, Cd247, Faap100, Sptlc1, Tle3, Sp6, Trav4-4-dv10, Tk2, Strn3, Sumo2, Or8g30, Leap2, Dlx6, Obp2b, Slc9a8, Dock5, Mfng, Or5w17, Serpind1,
Ralyl, Sowahd, Slc71a2, Vmn1r234, Gpr18, Sun3, Chst13, Hdgfl1, Dmtf1, Ebf2, Or2a5, Rcsd1, Tmem220, Hspb6, Ppp1r42, Rpap3, Ostn, Chst15, Igsf6, Serpina1e, Mrpl18, Zfp946, Pitpna, Slc10a3, Wdr4,
Dcun1d5, Slc22a5, Gmppa, Nhsl2, Eef1a2, H2-Eb1, Endog, Rnf7, Scnn1b, Casp4, Cspg4, Syt1, Pcca, Or5k16, Usp22, Gm20696, Usp11, Tescl, Llgl2, Sdhaf4, Kbtbd7, Treh, Stx5a, Il1rl2, Spag17,
Abhd8, Lsr, Katnbl1, Per1, Or8g2, Rab42, Nqo2, Abhd12b, Vmn1r66, Fam221a, Klra17, Tmt1b, Nap1l4, Ap1b1, Pdcd11, Mterf4, Cox7c, Trpc6, Hal, Wipi2, Dusp29, Selenos, Or4c99, Mettl21a, Nop58,
2200002D01Rik, Gng14, BC051142, Plat, Cer1, Abhd18, Slc11a2, Adipoq, Six6, Zcchc3, Srprb, Atf3, Cimip5, Khdrbs2, Fndc3c1, Lrrc37a, Acsf3, Havcr1, Eid2, Wdr76, Gpd2, Sack1f, Ampd3, Pcdhgb7, Tars1,
Morc1, Mmel1, Robo1, Abhd17c, Klhdc7a, Alg1, Abhd14b, Hyi, Med31, Galm, Foxk2, Mau2, Fcnb, Nbeal2, Zglp1, Ube2dnl1, Atp6v0a1, Hspb3, Cyb561a3, Slc26a11, Hint2, Jmjd7, Palmd, Lhx4, Ccdc184,
Foxf1, Plaat3, Slc12a7, Tekt5, Kcna2, Zfp37, Mex3d, Nrip1, Eif3j1, Kif2b, Cyp2c70, Alox5, Tada2a, Arhgap4, Kbtbd3, Ptch1, Zfp541, Dact1, Ap3s1, Doc2a, Slc39a13, Naip2, Kpna6, Tmem125, Spink8,
Tsga10, Trpv1, Rpl13, Ppp3cb, Evi5l, Derl2, Artn, Chd1l, Cd300lf, Dpp3, Nfatc2ip, Srrd, Depp1, Parpbp, Adprs, Htatip2, Fdx1, Sox18, Clk1, 4930404H24Rik, Mpp1, Peli3, Mtx3, Afg3l2, Rnf39,
Atp6v1a, Secisbp2l, Sphkap, Comtd1, Gna14, Rasl12, Oprk1, Rccd1, Ccr10, Lzts3, Aurkb, Arrdc1, Trappc12, Hoxb7, Pbdc1, Atp6ap1, Usp18, Myl4, Actr1b, Cyb5r4, Pdlim5, Trpc4, Klk1b11, Bard1, Aebp1,
Plekhg4, Olfr403, Dph3, Tec, Aass, Chrm5, Zdhhc16, 4930470P17Rik, B3gat3, 1700025B11Rik, Antxrl, Fan1, Cartpt, Nmt2, Tstd1, Carnmt1, Kcng1, Rpl12, Fn3k, Armc12, Ccl7, Rhoc, Obsl1, Gmnn, Mycbp2,
Sap30l, Taar4, Fbxl18, Mettl15, Pi4k2a, Myocos, Phlpp1, Zfp474, Mettl22, Acaa1b, Slitrk5, Sema3f, Mrps14, Eid2b, Aldh3a1, Bicdl1, Trem1, Ogfod1, Zwint, Katnip, Svs6, Cyp2c54, Ube3d, Fancf, Exoc3l,
Jakmip2, Eml6, Dusp28, Rem1, Ccdc63, Mtfr1, Bpnt2, Tmem245, Gtse1, Dusp23, Traj25, Fbxw21, Slc7a7, Gm11939, Mrap, Bloc1s4, Dguok, Brwd3, Ywhae, Tacc1, Mtr, Adnp2, Plod2, Napa, Sult4a1,
Or1e31, Fgd1, Nedd1, Rimbp2, Fgf1, Pou2f2, 9230106D20Rik, Usp9x, Mlst8, Tnnt1, Fbxw11, Tulp4, Unc5c, Fbxo10, Gm42791, Ncaph2, Ddx4, Hnrnpa1, Gphn, Ogfrl1, Gtf2ird1, Flnc, Exog, Svbp, Srsf10,
Spc24, Foxg1, Fam13c, Cerkl, Hvcn1, Thada, Trbv2, Lgi4, Smu1, Tgm3, Eaf2, Gm10974, S100g, Hmgb1, Fkbp1a, Fcrl2, Clspn, Trpm8, Nckap1, P2rx3, Spp1, Tollip, Nanos2, Tmem38b, Gcnt2,
Crp, Tarm1, Usp50, Abcg2, Tmem198, Fbxo2, Ttc39c, Traf6, Etaa1, Ccnd1, Tmsb10, Ntpcr, Ncoa5, Vcpip1, Stac, Gbp6, Gdpgp1, Chmp4c, Slc19a2, Hibadh, Slc25a3, Khsrp, Ncor2, Myct1, Ssrp1,
Zkscan5, Fosl1, Gatad1, Pxmp2, Mgat4a, Cyfip2, Bet1l, Creb3, Mtnd6, Spns2, Clgn, Gm2a, Trmt44, Eif5b, Tbl1x, Hs3st5, Atp6v1f, Cnot6l, Bcan, Septin5, Drd4, Robo4, Actr10, Copb1, Srm,
Pak1, Rtn2, Gm13278, Hoxd9, Gabrb3, Sdc3, Tle6, Stxbp3, B3gnt9, Zfp607b, Gpr21, Cmbl, Ldaf1, Sh3bp1, Usp37, Cdc20b, Ttll11, Tle4, Fam217a, Sulf2, Galns, Tut1, Amz1, Nedd9, Zfyve16,
Or4d2b, Prss53, Pus7, 1700019A02Rik, Trpv4, Tas2r110, Serpina16, Stag3, Tmem150a, Sp7, Pald1, Habp4, Zfp459, Krtap4-6, Insyn2b, Serpinb1b, B930094E09Rik, Cabcoco1, Ovca2, Hmx1, Wnt3, Dkk1, Elp3, Klc4, Atp6v0c,
Or52z1, Apaf1, Tlr5, Hspa14, Clba1, Fkbp3, Marchf3, Clcn4, Tasl2, Tdrd6, Utp3, Them7, Kif1b, Sco2, Topors, Wdr81, Apela, Tmem219, Zfp984, Or9s23, Ms4a3, Tet1, Dnaaf19, Chad, Aldoa,
Pigz, Pla2g4e, Ddx31, Ctsc, Isoc2b, Arhgap42, Rwdd2a, Vnn3, Shoc1, Trav13n-4, Farsb, Tdrd5, Rhpn2, Zswim2, Psme3ip1, Nek4, Slfn9, Camk1, Capn8, Serpinb5, M6pr, S100b, Fabp7, Keap1, Sugct,
B9d1, Cbx2, Tll2, Kifbp, Gm10985, Ahsa2, Kcnj2, Ralbp1, Dock6, Optn, Ccsap, 1700001J03Rik, Rnaseh2c, C4bp, Tsen54, Mphosph6, Vmn1r59, Cyren, Inpp1, Fam229b, Fstl5, Muc20, Klhl30, Chd7, Il17c,
Chat, Best1, Mzt2, Hip1r, Myo7b, Nae1, Rgma, Ptpn14, Gcsam, Mapk3, Ezhip, Tnrc6c, Ssh3, Fads1, Irak1bp1, Chrd, Spink10, Ampd2, Nectin3, Krt26, Panx2, Cwf19l2, Acp3, Or5an9, Vps41,
Mical1, Npy1r, Tbc1d15, Tomt, Akr1b7, Trappc9, Fas, Slc2a2, Paxip1, Klk11, Zng1, Rac3, Tmem119, Skic3, D6Ertd527e, Cldn12, Dnah3, Gstm6, Armc7, Metap1d, Kars1, Gsk3b, Nhs, Rps27l, Dnaaf10,
Atraid, Shb, Fam234a, Tmem273, B3galt2, Vars2, Gm14393, Prps1, Podxl2, Gpr4, Rasip1, Clmp, Srsf9, Acvr1c, Ncoa4, Narf, Abraxas2, Coa7, Bod1, Kyat1, Lzts2, Mpp4, Rd3l, Rsph10b, Tapt1,
Gm6658, Hsd3b6, Abcf2, Fam167a, Mettl18, Nav1, Fam20c, Radx, Rrp1b, Npb, Cd226, Rpl22l1, Igha, Mab21l1, Ift122, Trav16d-dv11, Scamp2, Snapc4, Arhgap25, Zfp128, Ezr, Snx18, Sdhd, Tsn, Rpl22,
Itpka, Traf3, Mtor, Ankrd69, Aco1, Mast1, Sypl2, Il17d, Smarcc1, Il1r1, Dync1i1, Necap2, Gng8, Nckap1l, Nfe2l2, Thoc3, Slc6a16, Iqch, Fam20b, Yipf5, Gk2, F12, Herpud1, Hells, Sdr9c7,
Gpr65, Pgam5, A630076J17Rik, Pus7l, Ppp1r3a, Tspan13, Sec22c, Hhipl1, Ciapin1, Srsf4, Myzap, Lrrc14b, Caskin1, Trappc8, Slc12a1, 4930507D05Rik, Pmvk, Pdxk, Csf2, Vps53, Stard13, Ube3a, Meltf, Tfpi, Skint4,
Elfn1, H2aj, Nmi, Begain, Samd1, Aff1, Pbp2, Cox17, Ckap5, Clcn5, Cyp26c1, Cdk18, Rag1, Sec23ip, Lrrc47, Gjd2, Gpr149, Rpp40, Pik3cb, Inip, Rps26, Eif4g1, Cckbr, Fermt2, Lrguk,
Gapvd1, Krtap20-22, Pwwp3b, Snap29, Zfp513, Cdkn3, Gtf3c5, Zap70, Or4f57, Rrp9, D330020A13Rik, Scara5, Agpat4, Mrpl41, Adrb2, Htr1d, Lca5, Hyal3, Fxr1, Inpp5b, Bglap3, Exosc5, Arid1a, Csf2rb, Lrrc58,
Accs, Matk, Clca4b, Ppp1r37, Or4q3, Plagl2, Fam209, Pkm, Plpp4, Asb8, Cyp4a14, Arl2bp, Armh1, Aimp2, Ighg3, Zfp516, Tlr12, Zbtb49, Dlc1, Pdc, Adam18, Serpinb9, Nprl2, Saysd1, Ahsa1,
Apex1, Grb7, Aldh1l1, Pde6b, Cdr2, Zfp1, Thrsp, Slfn4, Trim56, Tnfrsf11a, Nop14, Fam76a, Derl1, Ush2a, 9030612E09Rik, Sgo1, Chid1, Shisal2a, Nt5c1a, Maml3, Pebp1, Ipcef1, Romo1, Zfp114, Mroh4,
Spef2, Ftcd, Ubr2, Cdk2, Cyp4f14, Clasp2, Adamts1, Safb, Rhod, Slc28a3, Zfp677, Kansl1, Zbtb47, Fgf16, Epx, Ercc4, Mocs2, Bpifb3, Gap43, Mmp9, Chst1, C1qtnf4, Ppbp, Nthl1, Aadac,
Zmpste24, C2cd2l, Syt11, Trim36, Ank2, Setd1b, Crispld2, Zc3h14, Mrpl53, Gm29394, Ppp1r14a, Kcne4, Unc13a, Rnf150, Ddx54, Acvrl1, Ca14, Lpcat1, Slc18a3, Cul9, Cd93, Tspyl3, Iqank1, Ipo7, Eif3l,
Xirp1, Man1a, Cfap161, Polr2i, Tuba3a, Gm9936, Gucy2g, Snx32, Cldn19, Eif5, Slc24a3, Bpifb6, Nxpe3, Cldn2, Ikbke, Ccdc81, Rp9, Traf5, Fcf1, Atg4d, 4921513I03Rik, Stradb, Klk9, Mmab, Myo1g,
Rhpn1, Cyp26a1, Sdhaf3, Ms4a1, Kifc5b, Slc25a4, Ttyh3, Slco1b2, Ifi27l2a, Zfp148, Nhej1, Hsh2d, Pkn3, Tgfbr3l, Paqr5, Gpr142, Cyp27a1, Zdhhc24, Slc17a3, Muc2, Mier2, Eif1ax, Zfp989, Hebp2, Dlk1,
Rpl23, Gorasp1, Mettl27, Prkdc, Krtap10-4, Fam110d, Kifc3, Phf6, Ccdc83, Gja4, Pigk, Serpina3i, Usp1, Or10ak12, Med18, Fosl2, Hmmr, Cbx6, Rnf170, Ahctf1, Tpd52l1, Nucleolin, Dnah2, Npnt, Defb46,
Cemip, Gm12830, Gabrd, Ca5a, Metap2, Lats2, Aicda, Med6, Gorasp2, Dcaf17, Lsm12, Stpg4, Ptprm, Msl2, Fam114a2, Kdelr1, Fam78a, Ccdc59, Akap11, S100a16, Lin52, Mpo, Ighv1-63, Disp2, Pdcd7,
Utp18, Txndc12, Fam120a, Rxrb, Bcl2l1, Lrrc75b, Mtmr11, Rdh16f1, Pbld2, Trim68, Cyp4x1, Zmynd11, Otud1, Pde4c, Ttll6, Smco1, Bmp1, Vcan, Cnr1, Zscan25, Col4a3, Trbv3, Impg2, Slc22a23, Trim52,
Fam53c, Lrrc20, Myoc, Fancg, Fam168a, Cycs, Xxylt1, Pde10a, Slc5a6, Ppih, Blmh, Svop, Gstt2, Ivd, Gpd1, Ptn, Tnfsf18, Psg29, Prlhr, Ten1, Scarf1, Map6, Irf2, Cby2, Ifi47,
Cdr2l, Aasdh, Itgb1bp1, Gpx2, Zfp941, Crnkl1, Vwa8, Zmiz1, Or52n1, Nt5c3, Tacr2, Foxf2, Sv2b, Wdhd1, Dnph1, Ap3m1, Krtap5-20, Atg13, Mapk8ip3, Gtpbp3, Or6c5c, Krt14, Tmprss12, Gm1110, Hps3,
Atp2b4, 1700102P08Rik, Trdmt1, Vamp9, Cdh13, Mbnl2, Pex3, Plscr2, Hs3st3a1, Eif2b4, Gng3, Vopp1, Trp53tg5, Trim25, Pfdn1, Ypel5, Fam163a, Pmp2, Zpr1, Dnai3, Poln, Lmo4, Alx4, Cyth2, Dstyk,
Pfas, Or9m1b, Tor1a, Psmb3, Gstm5, Cblc, Gtf2h5, Ptpn5, Zswim9, Zbtb14, Cacna2d3, Spint2, Slc39a14, Trim6, Fuz, Pard3, Nsd3, Impdh1, Tmem160, Brinp1, Cyhr1, Prdm13, Gm37388, Klhl17, Qtrt1,
Cgn, Abca8a, Polr1e, Hcar1, Dnajb13, Ddb2, Slc37a2, Gbp11, Zpbp2, Timd4, Cyp2c55, Polr2k, Prdx4, Cdk1, Trbj2-5, Capn15, Fgf7, Tmem88, Dhx40, Slc22a2, Zfp759, Nim1k, Gpank1, Gpr85, Epc2,
Oas1c, Adrm1, Elp1, Zfp286, Pi4kb, Rab11fip5, Crppa, AI854703, Pnrc2, Slc37a4, Spag16, Potefam1, Pabpc2, Tead2, Mme, Sh3rf2, Mylk2, Cstf2t, Cacng8, Rnf19b, Fam89b, Mup11, Ankrd2, Ebf3, Mgat4d,
Kdelr3, Bicra, Sell, Cstf3, H2bc14, Atoh8, Il22ra1, Coq10b, Gm3625, Rap1a, Ddah1, Afap1l2, Gm3411, Or7g28, F830045P16Rik, Gsc, Rfx2, Arhgap17, Aak1, Slc7a14, Thoc6, Snurf, Fgfbp1, Slc25a11, Smg7,
Helb, Flii, Snf8, Rpl36, Bmal1, Ezh2, Fmn2, Slfn2, Gm5468, Il17re, Zdhhc7, Kcnj6, 9930022D16Rik, Tmem9b, Pcdha8, Amer3, Slc10a2, Gm26920, Gpsm1, Rbms3, Scfd2, Slc39a8, Cmya5, Slirp, Naip5,
Tet3, Rassf1, Osbpl2, Sntn, Rnf14, Sumf2, Fkbp15, Slc41a1, Mrps24, Sp140l2, Cd7, Nf1, Rmnd1, Lrrc8b, H2ac21, Prdm11, Jchain, 7530416G11Rik, Vmn2r88, H2-T10, Nfe2l3, Dhrs2, Mon1a, Sgf29, Aoc2,
Acat2, Or5b21, Lrrc15, Ccbe1, Mcpt8, Pabpc4, Larp1b, Sae1, 4933430I17Rik, Tmprss11e, Cenpm, Msl1, Mcemp1, Rfx4, Calhm3, Wfdc15a, Tor1aip1, Cdk5r1, Mre11a, Rgs21, Tcerg1l, Snrpb2, Mup14, Pex5l, Ints12,
Chp2, Efna1, Hoxb5, Zkscan1, Ano4, Sdk2, H2ac10, Pdcl3, H1f10, Ror2, Dip2c, Pdia6, Cmah, Prkab1, Gdf5, Cyth4, Dusp5, Pcsk1, Agap1, Treml6, Rnf227, Pramel6, Ebna1bp2, Cfap54, Gm11437,
Odad3, Slc6a7, E2f4, Ccdc112, Gpx7, Rtkn2, Gm3646, Stra8, Ndufab1, Kif2c, Sipa1l3, Nop16, Trh, Crk, Tmem19, Plcb4, Atp6v0a2, Mef2b, Fbxo30, Fbxw2, Pprc1, Hgf, Katnal1, Il6st, Zmym6,
Smyd1, Or10w1, Nmbr, Cdk11b, Klhl23, Cdc5l, Gbx2, Anxa5, Tubb6, Hpf1, Cramp1, Nipa1, Sys1, Clip3, Lrrc14, Tcp1, Emsy, Hrg, Agl, Jph4, Rgcc, Sbno1, Star, Rnf40, Adat3,
Prss3l, Tspan12, Inpp5a, Or9a4, Zfp998, Cox7a2l, Krtap11-1, Gm21974, Eif3b, Nup43, Cobll1, Cdh26, Pttg1ip, Or4c12b, Cxcl10, Aoah, Aldoart1, Thap11, Igkv12-98, Inhba, Cibar2, Slc25a48, Tmem33, Srek1ip1, Unc13c,
Ank1, Drc5, Drd5, Zzz3, Rgs17, Hras, Tlcd3b, 4921508M14Rik, Nobox, Abca17, Cnot7, Ndfip2, Trap1a, Jkamp, Pdgfra, Cdc42ep1, 4833439L19Rik, Myo18b, Nufip2, Camkk2, Acap1, Fbxo6, Hdlbp, Magee2, Csmd1,
Zfp300, Prtn3, Phox2a, Ttll7, Hmgxb3, Sec14l1, Aard, Dgkh, Polr1d, Mc5r, Tyrp1, Ddx49, Mrgprf, Snrpc, Fignl2, Tube1, Zfp263, Tjp2, Stk32b, Tpt1, Txnl4a, Cenpl, Map3k19, Secisbp2, Dusp22,
Setd6, Igkv3-9, Nup107, Kbtbd12, Def6, Pnn, Foxo4, Pdhb, Lhfpl3, Atxn1l, Tnfaip8l2, Ppia, Fdft1, Klc3, Mfsd11, Tbx18, Polr3k, Nacad, Reep4, Rab7b, Cuta, Bnip3, Gm28042, Tent5a, Adh4,
Eif2s3x, Gchfr, Pdpr, Otub2, Tmem109, Zfp92, Pdlim4, Dmwd, Wdr24, Plekhg5, Fance, Gjb6, Zdhhc13, Tent2, Erc1, Btbd18, Crtc1, Ppl, Ttc7, Abhd11, Ankfy1, Kif18a, Cdh24, Atp8a1, Phox2b,
Mthfd1, Epcam, Setx, Itln1, Yy2, Trbv29, Ttc16, Gli2, Krt42, Rdm1, Siglec5, Rnf113a2, Bend5, Amigo2, Mapk8ip2, Xrn1, Slc36a4, Sugt1, Otogl, Tssk6, Pcmtd2, Snx21, Pkd1, Timm8b, Lyar,
Slc47a2, Or2ag19, Tango2, Lamtor4, Zfp407, Alox8, Prdm10, Ftsj3, Vsig8, Tmem86b, Anapc11, Fhod1, Ms4a15, Zfyve9, A730018C14Rik, Tbata, Gm8439, Pigw, Traj28, Ccdc107, Sorbs1, Or6d13, Tbc1d4, Zfp429, Gm5447,
Rgp1, Pcbp1, Sfxn3, Cep162, Uqcrfs1, Hsf1, Reg3g, Plcz1, Saxo1, Spink2, Ttyh2, Tm4sf4, Slc30a10, 6820408C15Rik, Cldnd1, Foxj3, Csmd2, Gzme, Ccno, Ddi2, Vip, Prkar1b, Dipk2a, Trip13, Gosr1,
Qars1, Ints14, Cyp11a1, Cntn6, Slc25a29, Cd83, Ifitm2, Apob, Gfpt1, Banf1, Mycl, Lonp1, Plin3, Nxpe5, Ccdc74a, Ctif, Csmd3, P3h4, Smdt1, Gpr173, Chchd5, Trappc2b, Shmt1, Selenom, Ptchd4,
Crygc, Ube3b, Cnot2, 4930503L19Rik, Ppox, Fam185a, Naca, Wdr33, Tab2, Aim2, Rhoq, Grhl1, Esrp1, Ly6l, Gnas, Gem, Ceacam16, Snrnp200, Prss45, Fpgt, Pmpcb, Hp1bp3, Tmc3, Scrn2, Steap3,
Nectin1, Bcam, Syt5, Nr1i2, Vps26c, Phyhipl, Spats2l, Prrt4, Pgf, Ankrd23, Zfp846, Naalad2, Bfsp2, Wbp2, Tmem240, Zfp1007, Mov10l1, D130052B06Rik, Tmem234, Rsad2, Shroom3, Acbd5, Fes, Zfp957, Erfe,
Setdb2, St8sia2, C1qtnf3, Zbtb4, Atg12, Ube2c, Pnpla7, Foxj1, Rnf24, Cd9, Tmem181a, Serinc4, Rpl15, Ccdc192, Dock2, Gm19345, Pkia, Tnp2, Vamp3, Ift70a1, Commd10, Dnajc2, Slc38a12, H2bc7, Zfp217,
Gypa, Thoc2l, Drc10, Or8h8, Stim2, Trub1, Pigl, Creb3l3, Or10ak16, Tbcd, Osr2, Cacybp, D16Ertd472e, Prr12, Gcdh, Cog4, Tusc3, Tcf19, Zbtb33, Slc13a2, Tbx6, Ell2, Tmem8b, R3hcc1l, Prickle2,
Mmd2, Dera, Spring1, Timm22, Lenep, Jmjd8, Slc4a11, Lypla1, Pla1a, Nxt2, Akr1e1, Phkg1, Cyp2d26, Mtco1, Ufc1, Stambpl1, R3hdml, Lama4, Sting1, P3h1, Pomp, Nuak1, Tkt, Cimip2c, Armcx4,
Dmp1, Cracd, Bpi, Lifr, Bspry, Usp48, Psma6, Or10ag59, Isx, Zfp512, Fam180a, Ddx39a, Kcnn3, Sugp2, Slc38a7, Pomgnt2, Arid3c, Sapcd2, Insc, Samsn1, Tmem174, Pgap3, Sncaip, Gm17545, Mmgt2,
Dpp7, Ric8a, Dffb, Tubgcp6, Taar8c, Apln, Sds, Vgll4, Triml2, Thsd4, Gpi1, Diaph1, Epdr1, Ldoc1, Trappc10, Efemp1, Rps6ka1, Gpr37, Hivep2, Lin7c, Esp1, Kat5, Med10, Ifi27, Or4d2,
Vwc2l, Plcb3, Dhx16, Agpat2, Scarb2, Zdhhc15, Gls, Lrrc9, Wdpcp, Ndufa9, Lysmd1, Sult5a1, Btnl10, Cnr2, Ccdc121, Ch25h, Acmsd, Wdfy1, Frmd8, Anks4b, Smn1, Lrrc55, Mcam, Cep83, Nhlrc4,
Ifitm7, Plekhg2, Csnk2b, Tgif1, Gal3st1, Rnf26, Pcdh8, Map3k2, Gm38392, Hcn1, Syt4, Cebpzos, Plekha5, Slc66a3, Pls3, Dkk3, Hps1, Catsperg1, Gm5082, Naa38, Taok1, Hspb7, Lyrm1, Pik3ap1, Abca7,
Laptm4b, Ppard, Tuba8, Lysmd3, B3glct, Zbtb3, Adcy8, Gm20730, Gdi2, Sult1b1, Myl10, Minpp1, Gm6133, Jup, Dpf3, Snx33, Ust, Dapk3, Thnsl2, Phf21b, Synj2, Cfap36, Slc25a28, Apol11a, Mxd3,
Gjb4, Sema5b, Pnkp, Gm17482, Mc1r, Rida, Hdac8, Defb36, CN725425, Dlx5, Igkv20-101-2, Vmn1r195, Rfc2, Fn3krp, Nedd4l, Matn2, Eif3a, Cibar1, Mpzl1, Rab11b, Hoxa1, Tlk2, D3Ertd751e, Eef1g, Msl3l2,
Batf, Mrps9, Siah2, Ifit1bl1, C6, Rem2, Krt10, Ccdc177, Mrap2, Mpg, Poglut1, Esr1, Adamts2, Lsamp, Carmil2, Tesk2, Vamp1, Vwa7, Sbk1, Osbpl6, Sec61a1, Gpalpp1, Foxe3, Pid1, Misp,
Alkbh6, Rnf111, Nadk2, Zmym3, Asb13, Palb2, Irx2, Hoxd3, Clstn2, Gpr82, Zfp420, Msi1, F2r, Hes7, Trim59, D5Ertd579e, Srsf12, Hsbp1, Ndfip1, Krtap26-1, Ascl4, Galr2, Il12b, Tnfsf10, Fam174b,
Mrpl38, Smim15, Msrb2, Clec16a, Tbx3, Gpbar1, S1pr4, Mrpl34, Ints10, Aqp1, Pabpc6, Plk5, Herc1, Fam186b, Nrbf2, Itgb1bp2, Nsg2, Calcoco1, Shox2, Acsm5, Arhgap1, Slc26a2, Frs3, Tarbp1, Calm2,
Tfcp2l1, Acat3, Cygb, Zfp985, Pcdh17, Slc44a2, Ppp6r1, Ammecr1, Lmbr1l, Npbwr1, 4930524J08Rik, Dnaaf5, Magohb, Anapc7, Igfn1, Rtcb, Fuca2, Cdk4, Tal1, Gask1a, Rbfox1, Pakap, Arhgap26, Ldb3, Rpl18a,
Ptpn7, Adck2, Tubgcp5, Lancl3, Spatc1, Pcdhgb5, Cdca7l, Map3k8, Alkbh2, Slc30a7, Tceal9
